GO term: retinoic acid receptor signaling pathway
Species: Canis lupus familiaris
Database: Gene Ontology annotations
Description: A nuclear receptor-mediated signaling pathway initiated by a retinoic acid binding to an intracellular receptor of the nuclear receptor protein family, and ending with regulation of a downstream cellular process, e.g. transcription.
Identifier: GO:0048384
Synonyms: nuclear receptor-mediated retinoic acid signaling pathway; RAR signaling pathway; retinoic acid receptor signalling pathway
Parent terms: is a hormone-mediated signaling pathway; is a nuclear receptor-mediated signaling pathway
Aspect: biological process
Evidence codes: IBA biological aspect of ancestor; IEA electronic annotation; ISS sequence or structural similarity

Genes annotated directly (4):
- PPARG (peroxisome proliferator activated receptor gamma): involved in, ISS
- RARA (retinoic acid receptor alpha): involved in, IEA; IBA
- RXRB (retinoid X receptor beta): involved in, IBA
- THRA (thyroid hormone receptor alpha): involved in, IBA; IEA

Genes annotated directly: involved in, IEA (6):
ESRRG, PTF1A, RARB, RARG, THRB, VDR
